Organism: Candida albicans SC5314
Source: Candida Genome Database phenotype annotations

Genes whose perturbation gives this phenotype (1):
- ARD (Ardp): null, homozygous diploid, classical genetics PMID:7768790

Phenotype: utilization of carbon source: absent (D-arabinitol)
Parent terms: is a utilization of carbon source: absent
